GO term: cellular response to growth factor stimulus
Species: Sus scrofa
Database: Gene Ontology annotations
Description: Any process that results in a change in state or activity of a cell (in terms of movement, secretion, enzyme production, gene expression, etc.) as a result of a growth factor stimulus.
Identifier: GO:0071363
Parent terms: is a response to growth factor; is a cellular response to endogenous stimulus
Child terms with annotated genes: cellular response to hepatocyte growth factor stimulus (3); cellular response to vascular endothelial growth factor stimulus (32); cellular response to platelet-derived growth factor stimulus (11); neurotrophin signaling pathway (11); cellular response to fibroblast growth factor stimulus (41); cellular response to epidermal growth factor stimulus (21); cellular response to transforming growth factor beta stimulus (67); cellular response to BMP stimulus (48); cellular response to nerve growth factor stimulus (11)
Aspect: biological process
Evidence codes: IBA biological aspect of ancestor; IEA electronic annotation; ISS sequence or structural similarity

Genes annotated directly (3):
- STAT5B (signal transducer and activator of transcription 5B): involved in, ISS
- RACK1 (receptor for activated C kinase 1): involved in, ISS; IEA
- SPHK1 (sphingosine kinase 1): involved in, IBA; IEA

Genes annotated directly: involved in, IEA (18):
- CREB1 (cAMP responsive element binding protein 1)
- CTNNB1 (catenin beta 1)
- BMPR1B (bone morphogenetic protein receptor type 1B)
- APPL1 (adaptor protein, phosphotyrosine interacting with PH domain and leucine zipper 1)
- PDGFB (platelet derived growth factor subunit B)
- SLC4A7 (solute carrier family 4 member 7)
- DUSP22 (dual specificity phosphatase 22)
- SHC1 (SHC adaptor protein 1)
- FGFR1 (fibroblast growth factor receptor 1)
- URI1 (URI1 prefoldin like chaperone)
- CRKL (CRK like proto-oncogene, adaptor protein)
- TWF2 (twinfilin actin binding protein 2)
- ERBB2 (erb-b2 receptor tyrosine kinase 2)
- RIPK1 (receptor interacting serine/threonine kinase 1)
- RPS6KB1 (ribosomal protein S6 kinase B1)
- EMD (emerin)
- APPL2 (adaptor protein, phosphotyrosine interacting with PH domain and leucine zipper 2)
- HTRA2 (HtrA serine peptidase 2)

Genes annotated directly: involved in, IBA (8):
AMHR2, ACVR1C, CIB1, ACVRL1, ACVR2B, TGFBR1, TGFBR2, ACVR2A

Further genes annotated to more specific terms (197):
SPRY2, LOC100520248, ARRB2, TLR4, MSTN, NUS1, BMP6, NGF, FGF1, LOC100152566, HFE, ACVR1, ADAMTS12, VEGFB, TMEM108, ZYX, FLT4, A0A287BBU6, GDF11, HSPB1, MED1, LOC100620374, HAS2, NFKBIZ, MAPK14,
FLT1, WFIKKN2, FGFR2, DLX5, FGF10, GDF2, BMP4, FERMT2, RGCC, PDGFRA, GDF7, MAP3K7, GAS1, BDNF, SRC, LOC100524517, CITED2, EEF1A1, GDF5, FGF7, SHOC2, ATF2, SMAD3, SMAD2, CHRD,
DAB2, TGFB2, FGF18, ROCK2, TGFBR3L, DAB2IP, PDGFRL, WNT2, KNSTRN, BMP7, SMAD9, FSHB, FGF3, NTRK1, FOXC1, GAB1, HIVEP1, GAREM1, TGFBR3, FGFRL1, FGF17, NOTCH1, COL4A2, CXCL8, FGF20,
MYO1C, FGF4, RAB14, GDF6, HAP1, ANXA1, SYAP1, JUN, FLRT1, FGF16, XCL1, VEGFA, VEGFD, PTPN12, PDE3A, SMAD5, PRKD2, CCL2, MARS1, PDCD5, SMAD7, FRS3, SOX6, VIL1, SNAI2,
BMP2, NTF4, MEF2C, BAG4, MAPKAPK2, CD44, ERN1, WNT10A, FLRT3, STMN2, FGF23, PLCG1, PDE8A, SFRP1, RELA, ENG, SCUBE1, PTPN11, FGF2, ZMIZ1, SOX5, KL, SEMA6A, FGF9, NRP1,
FGF6, HJV, CITED1, NRP2, TGFB1, AKT1S1, A0A286ZJU7, SLC39A5, FOXH1, WWOX, SCUBE3, LEFTY2, ITGB5, DLL4, DUSP3, BMP10, SMAD4, FLRT2, MAP2K3, USP15, PGF, SMAD6, BMP8A, KDR, DLX3,
NFIA, NTRK2, IQGAP1, CHURC1, LTBP3, PDGFRB, SOX9, NR3C1, HEYL, NTRK3, VSTM2A, USP9X, TMEM100, HGF, SACK1G, FGFR3, ZPR1, PIK3CD, WFIKKN1, BMPR2, FGFR4, FGF19, DLX1, ADAMTS7, FGF5,
ZFYVE9, RGMB, SHCBP1, GJA5, HYAL1, WNT7A, CCN3, VEGFC, ADAM9, NTF3, WNT5A, HYAL2, TRIM71, ZFYVE27, NLK, LRRC32, GJA1, TGFB3, GDF3, FGF22, MAPK3, NDNF
